Gene list: Omodysplasia 1
Species: Homo sapiens
Database: Enrichr library Rare Diseases AutoRIF ARCHS4 Predictions
Set type: genes associated with a disease
Resource: https://amp.pharm.mssm.edu/geneshot/

Genes (200):
AASS, ABAT, ABI2, ADH5, ALDH7A1, AMH, ARL3, ARL4A, BDH2, BEX3, BICC1, C11orf96, CA14, CACHD1, CAPN5, CBX5, CDH17, CDH2, CDO1, CDX1, CDX2, CES3, CHCHD3, CHD7, CHP2,
CLRN3, CNN3, CNPY1, CRISPLD1, CSRP2, CTC-455F18.3, CTC-487M23.8, CTD-2140B24.4, CXXC4, DHH, DIPK2A, DLEC1, DNALI1, DTX4, DYNC2LI1, EDNRB, ELOVL2, EMILIN3, ENAH, EPCAM, EPHB2, EPS8L3, ERCC6L2, ERICH3, ETV1,
EXTL2, FABP1, FABP5, FABP7, FAM3D, FAT3, FGFBP3, FGFR2, FJX1, FLRT3, FOXA2, FOXL2, FREM1, FSHR, FTH1P10, FZD3, GCNT3, GDF7, GDPD2, GGT6, GOLM1, GPA33, GPM6B, GREB1, GRIK3,
HEPH, HEPN1, HES1, HMGB1, HMGN2P4, HMGN3, HNF4A, HNRNPA1, HNRNPA3P4, HSD11B2, HSP90AA1, HSPE1, IFT22, IGDCC3, IGDCC4, IGF2BP1, ILDR2, INHA, INHBB, ISX, JAM2, KRT20, KRT31, LAMTOR5P1, LGALS4,
LGR4, LIN28B, LMBR1L, LRP6, LRRN1, MAGED2, MDK, MEGF10, MEST, MID1, MIR9-1HG, MLF1, MPDZ, MSMO1, MST1L, MTMR11, MUM1, NBEAL1, NBPF2P, NHSL1, NPAS3, NTN1, NXPE4, PFKFB4, PFN2,
PHEX, PHGR1, PHYHIPL, PLCH1, PLEKHA5, PLEKHH1, PON2, POU3F4, PTENP1, PTPRZ1, QKI, RBP1, RBPMS, RFX4, RGMA, RO60, RP11-1109M24.7, RP11-231P20.2, RP11-235E17.2, RP3-369A17.6, RPL21, RPL41, RPL9, RPS27L, SALL1,
SALL3, SCN1A, SCRG1, SEM1, SEMA6A, SEPTIN11, SEPTIN7, SLC12A8, SLC1A3, SLC26A3, SLC39A5, SLC47A1, SLC51A, SLIT2, SLITRK2, SMARCA1, SMO, SNCAIP, SOWAHC, SOX2, SOX9, SRGAP3, SRP9, SRRM1P3, ST13P13,
SUMO1, SUMO2, TCEAL8, TCEAL9, TCF12, TCF7L1, TLCD4, TLL2, TMEM68, TMEM97, TMEM98, TNFRSF19, TOX3, TSPAN3, TSPAN6, TTYH1, UBXN8, VANGL2, VEPH1, WASF3, ZG16, ZNF462, ZNF474, ZNF532, ZNRF3
